# hyaluronidase

Organism: Homo sapiens
Source: Harmonizome dataset GeneRIF Biological Term Annotations
Set type: biological term
Association: gene-biological term associations from literature-supported statements describing functions of genes
Measurement: association by literature curation

Genes (13):
- C1QBP (complement C1q binding protein)
- CD44 (CD44 molecule (IN blood group))
- HAS1 (hyaluronan synthase 1)
- HAS2 (hyaluronan synthase 2)
- HAS3 (hyaluronan synthase 3)
- HMMR (hyaluronan mediated motility receptor)
- HYAL1 (hyaluronidase 1)
- HYAL2 (hyaluronidase 2)
- HYAL3 (hyaluronidase 3)
- NAA80 (N-alpha-acetyltransferase 80, NatH catalytic subunit)
- RARB (retinoic acid receptor beta)
- SPAM1 (sperm adhesion molecule 1)
- TNFAIP6 (TNF alpha induced protein 6)
